Organism: Caenorhabditis elegans
Source: WormBase phenotype annotations

Genes whose perturbation gives this phenotype (17):
- knl-3 (Kinetochore NuLl): (RNAi) WBPaper00024437
- ego-1 (RNA-directed RNA polymerase): (RNAi) WBPaper00035270
- T10B5.3 (Small-subunit processome Utp12 domain-containing protein;Utp12 domain-containing protein): (RNAi) WBPaper00024437
- hcp-1 (HoloCentric chromosome binding Protein): (RNAi) WBPaper00025100
- drh-3 (Helicase ATP-binding domain-containing protein): (RNAi) WBPaper00035270
- tbg-1 (Tubulin gamma chain): (RNAi) WBPaper00004785
- ekl-1 (Tudor domain-containing protein): (RNAi) WBPaper00035270
- hcp-4 (HoloCentric chromosome binding Protein): (RNAi) WBPaper00024437; (RNAi) WBPaper00004735
- hcp-3 (Histone H3-like centromeric protein hcp-3): (RNAi) WBPaper00024437
- klp-19 (Kinesin-like protein klp-19): (RNAi) WBPaper00024405
- hcp-2 (HoloCentric chromosome binding Protein): (RNAi) WBPaper00025100
- csr-1 (Piwi domain-containing protein): (RNAi) WBPaper00035270
- him-10 (Kinetochore protein Nuf2 homolog): (RNAi) WBPaper00004737
- Y43F4B.11 (ncRNA): (RNAi) WBPaper00024405
- Y43F4B.12 (ncRNA): (RNAi) WBPaper00024405
- knl-1 (Outer kinetochore KNL1 complex subunit knl-1): (RNAi) WBPaper00024437
- npp-5 (Nuclear pore complex protein 5): (allele) WBPaper00040620

Phenotype: kinetochore organization variant
Animals exhibit variations in the assembly, arrangement, orientation, or disassembly of the kinetochore, a multisubunit protein complex on chromosomes where the spindle fibers attach during cell division to pull the chromosomes apart.
Identifier: WBPhenotype:0001910
Parent terms: is a chromosome morphology variant
